Organism: Homo sapiens
Source: DisGeNET, all sources
Class: Disease or Syndrome

Score below 0.1, mostly text-mined (15):
TNF, ABCA1, ATP2B4, G6PD, IFNAR1, IFNG, IL1B, IL6, IL10, CXCL9, TLR1, TLR4, ABCG2, ABCB9, HDGFL2

Disease: Malaria, antepartum
UMLS: C0747820
